Organism: Macaca mulatta
Source: Gene Ontology annotations
Aspect: biological process
Evidence codes: IBA biological aspect of ancestor; IEA electronic annotation

Genes annotated directly (3):
- GPHN (gephyrin): involved in, IBA; IEA
- LHFPL4 (LHFPL tetraspan subfamily member 4): involved in, IBA; IEA
- SHISA7 (shisa family member 7): involved in, IBA; IEA

GO term: gamma-aminobutyric acid receptor clustering
The receptor clustering process in which gamma-aminobutyric acid (GABA) receptors are localized to distinct domains in the cell membrane.
Identifier: GO:0097112
Synonyms: GABA receptor clustering
Parent terms: is a neurotransmitter-gated ion channel clustering; part of postsynaptic membrane organization
